GO term: positive regulation of lymphangiogenesis
Species: Canis lupus familiaris
Database: Gene Ontology annotations
Description: Any process that activates or increases the frequency, rate or extent of lymphangiogenesis.
Identifier: GO:1901492
Synonyms: positive regulation of lymph vessel formation; up regulation of lymph vessel formation; up regulation of lymphangiogenesis; up-regulation of lymph vessel formation; up-regulation of lymphangiogenesis; upregulation of lymph vessel formation
Parent terms: is a positive regulation of developmental process; is a regulation of lymphangiogenesis
Regulates: positively regulates lymphangiogenesis
Aspect: biological process
Evidence codes: IEA electronic annotation

Genes annotated directly (1):
- CCBE1 (collagen and calcium binding EGF domains 1): involved in, IEA
